hsa-miR-506
Homo sapiens, Harmonizome dataset TargetScan Predicted Nonconserved microRNA Targets

microRNA 506. microRNAs (miRNAs) are short (20-24 nt) non-coding RNAs that are involved in post-transcriptional regulation of gene expression in multicellular organisms by affecting both the stability and translation of mRNAs. miRNAs are transcribed by RNA polymerase II as part of capped and polyadenylated primary transcripts (pri-miRNAs) that can be either protein-coding or non-coding. The primary transcript is cleaved by the Drosha ribonuclease III enzyme to produce an approximately 70-nt stem-loop precursor miRNA (pre-miRNA), which is further cleaved by the cytoplasmic Dicer ribonuclease to generate the mature miRNA and antisense miRNA star (miRNA*) products. The mature miRNA is incorporated into a RNA-induced silencing complex (RISC), which recognizes target mRNAs through imperfect base pairing with the miRNA and most commonly results in translational inhibition or destabilization of the target mRNA. The RefSeq represents the predicted microRNA stem-loop. [provided by RefSeq, Sep 2009] (NCBI Entrez Gene Database, 574511)

Link: http://www.targetscan.org/cgi-bin/targetscan/vert_70/targetscan.cgi?mirg=hsa-miR-506
Set type: microRNA
Association: target gene-microRNA associations predicted using nonconserved miRNA seed sequences
Measurement: association by computational motif search

Genes (216):
SLC25A38, AURKA, SHE, CCDC198, BCAT1, KATNA1, HLA-DPB1, TPST2, TMC7, IRAK3, ZWINT, TNFRSF11B, TRIM49C, ASPRV1, TBX5, IAPP, TNFSF15, DISC1, TRIM49, SLC10A7, TRIM49D2, TMLHE, TRIM49D1, CMTM7, LMBRD1,
ARHGAP28, XKR3, TRIM48, SHLD2, RASSF1, GLRA4, DHTKD1, APEX2, NMNAT1, CIMIP1, ABCC3, IFNLR1, CTSH, RIPK2, ANKS6, ARSG, IL9R, RIF1, SHPK, CLEC5A, CST9, ESRP1, SYNPO2, ASB4, GMNC,
RAB27A, ANAPC7, FBXO17, EFNB2, ADRB3, HSPB7, LYPD3, DOCK5, UQCC5, VWA5A, HSPG2, ACP6, TMEM218, SSMEM1, MUC13, POLA1, ELF4, DPP4, POT1, GRHL2, GJB2, CAPN9, C9orf85, CPB2, SPATA31D3,
WDR76, DSC1, QSOX1, ANKRD44, STMND1, TMEM35B, CPOX, TXNDC17, MBNL3, USP48, RRP15, PTCD3, TBX19, SPATA31D4, ZNF280C, CCN2, MROH1, CCDC121, POFUT2, ARL13B, CPA3, PHF8, NUFIP1, SUGCT, ZNF136,
CYP4V2, LAMP2, HDAC9, CIBAR2, TMEM236, COA4, MTAP, MED20, FA2H, CDCA7L, RAB3GAP1, LGSN, ADAMTS16, CEP44, RIPK4, RFX6, PCDHGA11, KLHL40, CCDC89, CD5, AP4S1, TSPAN6, TEC, ACSS3, ZNF586,
DIS3, ABT1, NSD3, MAP3K15, NBPF3, NBPF15, FMOD, EPPIN, RAG1, NBPF11, DDIAS, CD200R1, SRSF1, RAB38, BCL2L14, IQCE, SLITRK4, TIGAR, TRIM29, AGPAT4, DPYD, FAN1, RAD23B, COPA, SCAMP4,
PPP4R4, BPNT2, MUC15, DFFB, TRIM45, IL10RA, AUNIP, KDM4E, SMAD5, EHHADH, UBQLN3, ADAMTS6, ULBP1, LAMB4, CLMP, COLEC11, DDX52, C10orf62, TET2, SUMO1, INPP4A, ST7L, PPDPFL, GALNT7, TNFSF4,
RTTN, STT3A, PINK1, AKT3, LEPROT, ERBB3, FIGNL1, G2E3, ANXA8, EOGT, CRCP, MYO3A, AXDND1, TMEM126B, YAP1, GLB1L3, TDRKH, GPR119, FBXL5, ANXA8L1, TSFM, RCBTB2, CD207, UAP1L1, UTP14C,
SQSTM1, CLIP1, RAD51AP1, SH2D4B, ANO6, BCO1, CYB5R2, LRRC31, ANGPTL1, SNRPE, SLC13A1, CLNK, TCEANC, SPDL1, GTF3C5, CHD7
